hypochord development
Danio rerio, FishEnrichr library Phenotype GeneRIF

Set type: genes linked to the term through PubMed papers that mention both

Genes (22):
arl6ip1, cdkl1, col2a1a, dlc, dmd, dtnba, foxa2, foxa3, fras1, frem1a, frem1b, frem2a, frem2b, frem3, notch1a, pth1r, pthlha, sulf1, tjp1a, tjp2b, tjp3, twist3
